Organism: Xenopus laevis
Source: Gene Ontology annotations
Aspect: molecular function
Evidence codes: IEA electronic annotation

Genes annotated directly (1):
- mmab.L (metabolism of cobalamin associated B L homeolog): enables, IEA

GO term: corrinoid adenosyltransferase activity
Catalysis of the reaction: 2 ATP + 2 corrinoid + reduced [electron-transfer flavoprotein] = 2 adenosylcorrinoid + 3 H+ + oxidized [electron-transfer flavoprotein] + 2 triphosphate. The corrinoid can be cob(II)yrinate a,c diamide, cob(II)inamide or cob(II)alamin.
Identifier: GO:0008817
Parent terms: is a transferase activity, transferring alkyl or aryl (other than methyl) groups
